Organism: Homo sapiens
Source: GenCC gene-disease validity submissions

Genes (1):
- HYAL1 (hyaluronidase 1): limited (autosomal recessive, Ambry Genetics); moderate (autosomal recessive, ClinGen) PMID:10339581 PMID:18344557; strong (autosomal recessive, Genomics England PanelApp); strong (autosomal recessive, Labcorp Genetics (formerly Invitae)) PMID:10339581 PMID:18344557; 4 more

Disease: mucopolysaccharidosis type 9
Identifier: MONDO:0011093
